Kat2b (K(lysine) acetyltransferase 2B)
Mus musculus, TFLink, small-scale evidence

Targets (5):
- Irs1 (insulin receptor substrate 1): inferred by curator [TRRUST]; PMID 29087512, 21774670
- Myod1 (myogenic differentiation 1): inferred by curator [TRRUST]; PMID 29087512, 15289617
- Gata4 (GATA binding protein 4): inferred by curator [TRRUST]; PMID 29087512, 25101666
- Npr1 (natriuretic peptide receptor 1): inferred by curator [TRRUST]; PMID 24451378, 29087512
- Mef2c (myocyte enhancer factor 2C): inferred by curator [TRRUST]; PMID 24750843, 29087512
